# GOBP_TETRAPYRROLE_BIOSYNTHETIC_PROCESS

Organism: Homo sapiens
Source: MSigDB 2026.2.Hs, GO biological process

tetrapyrrole biosynthetic process

Members (31):
ALAS1, PGRMC1, TMEM14C, UROS, ALAD, SRRD, FLVCR1, HMBS, ABCB10, CPOX, TMEM14B, RSAD1, FXN, ABCB7, NFE2L1, MIMS2, ALAS2, TMEM14EP, FECH, ABCB6, PPOX, ALB, SUCLA2, COX15, ATP5IF1,
SLC6A9, COX10, TSPO, TMEM14DP, SLC25A38, UROD

Exact source: GO:0033014
